Organism: Canis lupus familiaris
Source: Gene Ontology annotations
Aspect: molecular function
Evidence codes: IBA biological aspect of ancestor; IEA electronic annotation

Genes annotated directly (1):
- CARNS1: enables, IEA; IBA

GO term: carnosine synthase activity
Catalysis of the reaction: beta-alanine + L-histidine + ATP = carnosine + ADP + phosphate + H+.
Identifier: GO:0047730
Parent terms: is a acid-amino acid ligase activity
